# TMEM63B-related developmental and epileptic encephalopathy with anemia

Organism: Homo sapiens
Source: GenCC gene-disease validity submissions

Genes (1):
- TMEM63B (transmembrane protein 63B): moderate (autosomal dominant, G2P) PMID:37421948

Identifier: MONDO:0800503
